# tRNA N(6)-L-threonylcarbamoyladenine synthase activity

Organism: Schizosaccharomyces pombe
Source: Gene Ontology annotations
Aspect: molecular function
Evidence codes: IEA electronic annotation; ISO sequence orthology

Catalysis of the reaction: L-threonylcarbamoyladenylate + adenine(37) in tRNA = AMP + N(6)-L-threonylcarbamoyladenine(37) in tRNA.

Genes annotated directly (2):
- pgp1 (metallopeptidase Pgp1): enables, IEA; ISO
- kae1 (EKC/KEOPS complex N(6)-L-threonylcarbamoyladenine synthase subunit): enables, IEA

Identifier: GO:0061711
Synonyms: N(6)-L-threonylcarbamoyladenine synthase activity; t6A synthase activity
Parent terms: is a acyltransferase activity, transferring groups other than amino-acyl groups; is a catalytic activity, acting on a tRNA
